PMC5636791-41467 2017 866 MOESM2 ESM.xls-UP In Control Only-Symbol
Homo sapiens, Enrichr library Rummagene signatures

Study: PMC5636791
Set type: gene sets mined from supplementary tables of open-access papers
Resource: https://rummagene.com/

Labelled up (212):
KCNH4, GRB7, USP2, GAD1, CACNG6, SOCS1, IER3, MUC16, ANO1, LAMB2, KLHL3, PDE1C, ARHGEF5, VIL1, AK5, COL11A1, BMP8B, H2AC4, KRT19, STEAP4, KREMEN2, TEK, CAMK2N2, TNFAIP2, KLRG2,
RAET1L, TNFRSF10D, PRSS36, LSR, CRIP1, SAMD14, OTUD1, CFAP45, PSG4, PDCD1, ISLR, CERS1, APOLD1, CYSRT1, TLE2, LMNTD2, TNIP3, SECTM1, INHA, PFKFB4, ACOT4, RIN3, CEACAM6, PPP1R13B, S1PR1,
SACK1A, CDSN, ISG20, SCAMP5, MAFB, KRT9, ALPP, RBP1, PNPLA7, SOX18, SNTG1, CEACAM5, TK2, GDF1, CCDC9B, DENND6B, PSG8, PSG3, PAPLN, S100A14, FZD10, PSG7, RTL5, MORC4, MAPK13,
JHY, TNFRSF10A, SLC25A45, TCAF2, MDFI, ITGA11, APOBEC3D, KCNMB4, EPHX2, TNNC1, POFUT2, ADORA1, WNT5B, PIWIL4, CXCR5, STOML1, APOBEC3B, CORO1A, SH3BGR, SLC35E2B, HES2, S100A16, SLC15A2, GJB5, H2AC8,
COL11A2, HDAC11, FZD9, CHD5, SLC12A5, CEACAM1, SORL1, LRRTM3, STOX1, TRIM10, FAM117A, GRM1, APOBEC3H, CALCRL, CDRT4, ZNF880, MEAK7, APOBEC3G, PSG9, NLGN1, FBXO6, ZNF521, DCHS1, CEP19, CALB1,
CABLES2, CNFN, INSYN2A, ZDHHC11, ALPI, APOBEC3F, ALPK3, KRT33A, STYK1, SYTL2, TSPAN10, FRMD3, MDGA1, LHPP, KCNMB1, RAET1E, ARC, SV2B, TNFRSF10B, C2CD4D, ADAM8, PNLDC1, PSG1, B3GNT7, FAM167A,
KIT, STON1, LTB4R2, STON1-GTF2A1L, BMP8A, PINLYP, FNDC5, TCAF2C, PPL, SLC25A34, MROH5, KLHL38, CCNA1, CEACAM7, SLC4A4, MACROD2, ZNF484, VTN, HAP1, TNFRSF10C, ZDHHC11B, ARHGAP6, RAPGEF3, CAND2, RORC,
UBA7, RASGRP2, SLC49A3, ROBO2, IGFBPL1, NEURL1B, COMP, H2BC5, CD4, EVA1A, ELF3, CCNO, RAET1G, NKPD1, TMEM156, TMEM125, IFIT3, SNX10, LTB4R, CBLN3, PSG6, ZNF268, MMRN2, NRP2, ALPG,
CEMIP, CPXM1, ADORA2A, MMP25, SLC35E2A, A1BG, BICDL1, ZNF879, MYO5C, MSH4, CFAP251, TXNIP
